Set: Insulin pump user
Species: Homo sapiens
Database: Enrichr library PheWeb 2019
Set type: genes mapped to variants associated with a trait
Resource: http://pheweb.sph.umich.edu/

Genes (28):
- PLVAP (plasmalemma vesicle associated protein)
- LINGO2 (leucine rich repeat and Ig domain containing 2)
- AHNAK (AHNAK nucleoprotein)
- CPXCR1 (CPX chromosome region candidate 1)
- HLA-DQB1 (major histocompatibility complex, class II, DQ beta 1)
- ENTPD6 (ectonucleoside triphosphate diphosphohydrolase 6)
- TGIF2LX (TGFB induced factor homeobox 2 like X-linked)
- STPG2 (sperm tail PG-rich repeat containing 2)
- BST2 (bone marrow stromal cell antigen 2)
- RPS6KA3 (ribosomal protein S6 kinase A3)
- PDE7B (phosphodiesterase 7B)
- GBP5 (guanylate binding protein 5)
- POLA2 (DNA polymerase alpha 2, accessory subunit)
- ZNF621 (zinc finger protein 621)
- LIMD1 (LIM domain containing 1)
- VSX1 (visual system homeobox 1)
- NCAM2 (neural cell adhesion molecule 2)
- UBR3 (ubiquitin protein ligase E3 component n-recognin 3)
- PDGFRA (platelet derived growth factor receptor alpha)
- SMIM2 (small integral membrane protein 2)
- MVB12A (multivesicular body subunit 12A)
- CCT6B (chaperonin containing TCP1 subunit 6B)
- KCNJ6 (potassium inwardly rectifying channel subfamily J member 6)
- SLC27A1 (solute carrier family 27 member 1)
- NOTCH2 (notch receptor 2)
- DYRK1A (dual specificity tyrosine phosphorylation regulated kinase 1A)
- RBFOX2 (RNA binding fox-1 homolog 2)
- VPS26C (VPS26 endosomal protein sorting factor C)
